# CB-3717

Organism: Homo sapiens
Source: Probes & Drugs

Targets (5):
- TYMS (thymidylate synthetase): biochemical pActivity 7.1; cellular pActivity 7.43
- NQO2 (N-ribosyldihydronicotinamide:quinone dehydrogenase 2): inhibitor
- TMP1: inhibitor
- DHFR (dihydrofolate reductase): biochemical pActivity 5.72
- THYA: biochemical pActivity 7.35
